abnormal nervous system electrophysiology
Homo sapiens, Harmonizome dataset HPO Gene-Disease Associations

An abnormality of the function of the electrical signals with which nerve cells communicate with each other or with muscles as measured by electrophysiological investigations. (Human Phenotype Ontology, HP_0001311)

Link: http://compbio.charite.de/hpoweb/showterm?id=HP:0001311
Set type: phenotype
Association: gene-phenotype associations by mapping disease genes to disease phenotypes
Measurement: association by data aggregation

Genes (244):
LAMB2, IGHMBP2, CACNA1A, MFN2, SUCLA2, PEX10, GDAP1, SH2B1, SETX, GRIN2B, ST3GAL3, MPST, MT-TW, MT-ND6, PAFAH1B1, ALDH7A1, PRODH, FIG4, NOTCH1, GJC2, STXBP1, MT-ND4, ATXN1, MT-CO1, BRAF,
SCN1A, ERCC6, EPG5, PEX3, ATP1A2, PEX2, MFSD8, CLN8, FGD4, POMT1, PSAP, WNK1, PEX14, MT-CO3, RMRP, PHGDH, PCK1, LITAF, HARS2, FBN1, ERCC3, CDKL5, NTNG1, ANKRD11, MCOLN1,
KCNJ11, DISC2, PEX12, OPA1, GNAO1, INS, MPZ, GLYCTK, SHH, ABHD12, AIMP1, MAP2K1, UBE3A, NEXMIF, MT-CO2, GJB1, DOCK6, CPLANE1, ERCC1, ALG3, KDM6A, TSC1, HYCC1, DPM1, TPP1,
WFS1, KIF1B, ARFGEF2, PRDM16, DOLK, ATXN10, GRIN2A, NDP, ARHGEF10, MT-TH, FXN, NECTIN1, ASNS, TNXB, MT-TQ, MT-ND1, HIC1, TSC2, CREBBP, YWHAE, SIM1, SOX10, PPT1, MED17, IDUA,
ASAH1, TREM2, NDRG1, NSD1, MATR3, ADRA2B, PRICKLE2, SIX3, MTRR, FOXG1, CTDP1, SLC6A19, TYROBP, AARS2, ABCA5, SNRPN, LMNA, LAMC3, ARG1, HSD17B4, ERMARD, OCA2, PIGT, ABCC8, SUMF1,
SACS, B3GALNT2, CLN6, MT-TS1, DIAPH3, HK1, TRPV4, SH3TC2, OTOF, BCS1L, FARS2, DCAF8, GRN, SLC25A15, RTTN, SZT2, RAB7A, SBF2, CNTN2, AASS, MYH3, LYST, RAI1, MTMR2, NF1,
SPTAN1, HSPB1, GMPPB, GALC, MT-TF, AARS1, GABRD, MED25, HSPB8, PEX19, SLC12A6, ALDH5A1, MT-TS2, NOTCH3, KMT2D, ATP10A, POMT2, NFIX, PEX1, PRX, LARGE1, GCK, NLGN4X, COL4A1, SYNGAP1,
ERCC8, DOCK7, MAP2K2, KCNAB2, PEX6, DYNC1H1, PIGA, ROGDI, FKRP, CYP27A1, MT-ND5, PLCB1, PHF6, PLA2G6, FKTN, PEX13, PEX26, HTT, NALCN, SLC2A1, AIFM1, HRAS, PEX5, EOGT, ASPA,
MECP2, PRPS1, CLN5, CHD2, KRAS, RBPJ, MT-TL1, TPI1, TUBB2A, SETBP1, POMGNT1, ACOX1, UPB1, PMP22, ARHGAP31, SKI, PRRT2, IER3IP1, ASL, NEFL, FLII, NEU1, EGR2, ARSA, CEP126,
OCRL, HCFC1, SLC35A2, PEX16, CLPP, KCNMA1, PEX11B, FLVCR1, EDNRB, ARX, CYFIP1, LARS2, SCN2A, SPTLC1, CCT5, SNAP29, EMX2, SLC2A3, SNIP1
